microRNA set: Gm4951
Species: Mus musculus
Database: miEAA, miRTarBase mature

microRNAs (9):
mmu-miR-5125 mmu-miR-1960 mmu-miR-3110-5p mmu-miR-3470b mmu-miR-883b-5p mmu-miR-3473c mmu-miR-3087-3p mmu-miR-3964 mmu-miR-692
